Organism: Danio rerio
Source: FishEnrichr library GO Biological Process GeneRIF Predicted zscore
Set type: genes predicted for the term from their co-expression with genes already linked to it

Genes (87):
- fermt2 (FERM domain containing kindlin 2)
- ackr3b (atypical chemokine receptor 3b)
- sulf1 (sulfatase 1)
- plxnb2a.1 (plexin b2a, tandem duplicate 1)
- akt2 (AKT serine/threonine kinase 2)
- lamb1a (laminin subunit beta 1a)
- cd2ap (CD2 associated protein)
- col4a6 (collagen, type IV, alpha 6)
- myh10 (myosin, heavy chain 10, non-muscle)
- jupa (junction plakoglobin a)
- ism1 (isthmin 1)
- adgra2 (adhesion G protein-coupled receptor A2)
- zbtb16a (zinc finger and BTB domain containing 16a)
- kremen1 (kringle containing transmembrane protein 1)
- dag1 (dystroglycan 1)
- septin9a (septin 9a)
- prdm5 (PR domain containing 5)
- myo1cb (myosin Ic, paralog b)
- notch3 (notch receptor 3)
- myo18ab (myosin XVIIIA b)
- inppl1a (inositol polyphosphate phosphatase like 1a)
- col1a1b (collagen, type I, alpha 1b)
- cav1 (caveolin 1)
- krt8 (keratin 8)
- gspt1l (G1 to S phase transition 1, like)
- boc (BOC cell adhesion associated, oncogene regulated)
- erbb2 (erb-b2 receptor tyrosine kinase 2)
- vangl2 (VANGL planar cell polarity protein 2)
- prpf8 (pre-mRNA processing factor 8)
- myh9a (myosin, heavy chain 9a, non-muscle)
- net1 (neuroepithelial cell transforming 1)
- itga8 (integrin subunit alpha 8)
- fgfr2 (fibroblast growth factor receptor 2)
- ajuba (ajuba LIM protein)
- dtnba (dystrobrevin, beta a)
- fn1a (fibronectin 1a)
- ctnna1 (catenin alpha 1)
- sec31a (SEC31 homolog A, COPII coat complex component)
- col1a1a (collagen, type I, alpha 1a)
- fbn3 (fibrillin 3)
- mdka (midkine a)
- jam3b (junctional adhesion molecule 3b)
- aqp3a (aquaporin 3a)
- wls (Wnt ligand secretion mediator)
- fzd7a (frizzled class receptor 7a)
- lama1 (laminin subunit alpha 1)
- gpc4 (glypican 4)
- gli2a (GLI family zinc finger 2a)
- scrib (scribble planar cell polarity protein)
- hspg2 (heparan sulfate proteoglycan 2)
- col2a1b (collagen, type II, alpha 1b)
- plod1a (procollagen-lysine, 2-oxoglutarate 5-dioxygenase 1a)
- cemip2 (cell migration inducing hyaluronidase 2)
- tp63 (tumor protein p63)
- mmp15b (matrix metallopeptidase 15b)
- fzd2 (frizzled class receptor 2)
- grhl1 (grainyhead like transcription factor 1)
- col18a1a (collagen type XVIII alpha 1 chain a)
- sox9a (SRY-box transcription factor 9a)
- lrp5 (low density lipoprotein receptor-related protein 5)
- smo (smoothened, frizzled class receptor)
- cdon (cell adhesion associated, oncogene regulated)
- col12a1a (collagen, type XII, alpha 1a)
- fgfr1a (fibroblast growth factor receptor 1a)
- dusp6 (dual specificity phosphatase 6)
- dlx3b (distal-less homeobox 3b)
- ephb4b (eph receptor B4b)
- wnt5b (wingless-type MMTV integration site family, member 5b)
- pdgfra (platelet-derived growth factor receptor, alpha polypeptide)
- pard6gb (par-6 family cell polarity regulator gamma b)
- cdh2 (cadherin 2, type 1, N-cadherin (neuronal))
- tfap2c (transcription factor AP-2 gamma (activating enhancer binding protein 2 gamma))
- frem3 (Fras1 related extracellular matrix 3)
- amotl2a (angiomotin like 2a)
- ephb4a (eph receptor B4a)
- rock2a (rho-associated, coiled-coil containing protein kinase 2a)
- tp53bp2a (tumor protein p53 binding protein, 2a)
- cad (carbamoyl-phosphate synthetase 2, aspartate transcarbamylase, and dihydroorotase)
- igf2bp1 (insulin like growth factor 2 mRNA binding protein 1)
- hmcn2 (hemicentin 2)
- gli2b (GLI family zinc finger 2b)
- col4a5 (collagen type IV alpha 5 chain)
- creb3l2 (cAMP responsive element binding protein 3 like 2)
- gli1 (GLI family zinc finger 1)
- frem1b (Fras1 related extracellular matrix 1b)
- col12a1b (collagen, type XII, alpha 1b)
- vclb (vinculin b)

Set: morphogenesis of embryonic epithelium (GO:0016331)
